Organism: Homo sapiens
Source: Enrichr library PFOCR Pathways 2023
Set type: genes read from a pathway figure of a published paper
Resource: https://pfocr.wikipathways.org/

Genes (9):
CAT, FES, GSR, LOX, PGD, PTGDS, PTGES, PTGIS, PTGS2

Set: PMC4346366 F1
Study: PMC4346366
